Compound: WB-4101 hydrochloride
Species: Homo sapiens
Database: DSigDB
Evidence: ChEMBL activity

Targets (1):
- CYP3A4 (cytochrome P450 family 3 subfamily A member 4): Potency 3162.3 nM
